Organism: Mus musculus
Source: Mouse Genome Informatics, Mammalian Phenotype annotations of single-gene genotypes

Genes whose perturbation gives this phenotype (1):
- Cyp11b1 (cytochrome P450, family 11, subfamily b, polypeptide 1): Cyp11b1<tm1Chjk>/Cyp11b1<tm1Chjk> PMID:19029289

Phenotype: increased urine progesterone level
an increased amount of progesterone in the urine compared to the normal state
Identifier: MP:0011546
Synonyms: increased urine corpus luteum hormone level; increased urine luteohormone level; increased urine pregnancy hormone level; increased urine progestational hormone level
Parent terms: is a abnormal urine progesterone level; is a increased urine hormone level
